Compound: BAY 60-6583
Species: Homo sapiens
Database: Probes & Drugs

Targets (8):
- ADORA3 (adenosine A3 receptor): agonist; biochemical pActivity 5.0
- HTR1B (5-hydroxytryptamine receptor 1B): biochemical pActivity 5.18
- ADORA1 (adenosine A1 receptor): agonist; biochemical pActivity 5.0
- ADORA2B (adenosine A2b receptor): agonist; biochemical pActivity 8.26; cellular pActivity 7.51
- ADORA2A (adenosine A2a receptor): agonist; biochemical pActivity 5.0
- OPRK1 (opioid receptor kappa 1): biochemical pActivity 6.39
- SIGMAR1 (sigma receptor chaperone 1): biochemical pActivity 6.0
- FFAR4 (free fatty acid receptor 4): cellular pActivity 5.93
